Organism: Homo sapiens
Source: Probes & Drugs

Targets (4):
- PTGS2 (prostaglandin-endoperoxide synthase 2): biochemical pActivity 10.05
- ALDH1A1 (aldehyde dehydrogenase 1 family member A1): biochemical pActivity 4.4
- RORC (RAR related orphan receptor C): biochemical pActivity 4.85
- HSD17B10 (hydroxysteroid 17-beta dehydrogenase 10): biochemical pActivity 4.4

Compound: THIOSEMICARBAZIDE
